Organism: Homo sapiens
Source: Harmonizome dataset GeneRIF Biological Term Annotations
Set type: biological term
Association: gene-biological term associations from literature-supported statements describing functions of genes
Measurement: association by literature curation

Genes (22):
APLP1, APLP2, CTSB, CTSL, EDN1, F10, F2, F5, F8, GHRL, HPSE, IFIH1, INS, MAVS, MMP14, MUC2, PLG, PROC, ROBO1, RRP36, SPHK1, SPPL2B

Set: cleavages
